keratosis palmoplantaris striata 3
Xenopus tropicalis, Alliance of Genome Resources disease annotations

A keratosis palmoplantaris striata that has material basis in heterozygous mutation in the keratin-1 gene (KRT1) on chromosome 12q13.

Identifier: DOID:0081110
Synonyms: Keratosis Palmoplantaris Striata III; KPPS3; palmoplantar keratoderma, striate form 3; palmoplantar keratoderma, striate form III; PPKS3; SPPK3
Parent terms: is a autosomal dominant disease; is a keratosis palmoplantaris striata
Evidence codes: IEA electronic annotation

Associated genes (3):
- krt78 (keratin 78, gene 1): implicated via orthology, IEA based on KRT1 (Hsa)
- krt78.2 (keratin 78, gene 2): implicated via orthology, IEA based on KRT1 (Hsa)
- krt78.4 (keratin 78, gene 4): implicated via orthology, IEA based on KRT1 (Hsa)
